single-stranded DNA 5'-3' DNA exonuclease activity
Danio rerio, Gene Ontology annotations

Catalysis of the sequential cleavage of nucleotides (such as mononucleotides or dinucleotides) from a free 5' terminus of a single-stranded DNA molecule.

Identifier: GO:0045145
Parent terms: is a single-stranded DNA exodeoxyribonuclease activity; is a 5'-3' DNA exonuclease activity
Aspect: molecular function
Evidence codes: IBA biological aspect of ancestor; IEA electronic annotation; ISS sequence or structural similarity

Genes annotated directly (2):
- exo1 (exonuclease 1): enables, ISS
- exo5 (exonuclease 5): enables, IEA; ISS; IBA
